# NONHSAG029773

Organism: Homo sapiens
Source: miEAA, NPInter precursor

microRNAs (2):
hsa-mir-98, hsa-mir-196a-2
